GO term: death receptor activity
Species: Homo sapiens
Database: Gene Ontology annotations
Description: Combining with an extracellular messenger (called a death ligand), and transmitting the signal from one side of the plasma membrane to the other to initiate apoptotic or necrotic cell death.
Identifier: GO:0005035
Parent terms: is a transmembrane signaling receptor activity
Child terms with annotated genes: tumor necrosis factor receptor activity (10); TRAIL receptor activity (1)
Aspect: molecular function
Evidence codes: IBA biological aspect of ancestor; IEA electronic annotation; IGI genetic interaction; TAS traceable author statement

Genes annotated directly (3):
- NGFR (nerve growth factor receptor): enables, IGI with NGF, APP PMID:11927634; IBA; IEA
- TNFRSF10A (TNF receptor superfamily member 10a): enables, TAS PMID:9082980; IEA
- TNFRSF10B (TNF receptor superfamily member 10b): enables, IEA

Further genes annotated to more specific terms (10):
TNFRSF4, TNFRSF14, TNFRSF18, TNFRSF1A, TNFRSF11A, EDA2R, TNFRSF19, TNFRSF25, TNFRSF1B, FAS
